Organism: Homo sapiens
Source: Harmonizome dataset GO Molecular Function Annotations 2023
Set type: molecular function
Association: gene-molecular function associations from curated gene annotations
Measurement: association by literature curation

Genes (7):
ITGB1, EMILIN1, ITGA2, ITGA10, ITGA1, MADCAM1, ITGA11

Gene list: cell-matrix adhesion mediator activity
Any protein binding that is involved in cell-matrix adhesion. (Gene Ontology, GO_0098634)
Link: http://amigo.geneontology.org/amigo/term/GO:0098634
